Organism: Homo sapiens
Source: miEAA, MNDR precursor

microRNAs (138):
hsa-mir-548d-1, hsa-mir-124-1, hsa-mir-135a-1, hsa-mir-194-1, hsa-mir-548d-2, hsa-mir-550b-2, hsa-mir-550a-3, hsa-let-7a-1, hsa-mir-320d-1, hsa-mir-129-1, hsa-mir-550a-2, hsa-mir-3130-2, hsa-mir-320b-1, hsa-mir-218-2, hsa-mir-153-2, hsa-mir-1302-8, hsa-mir-329-2, hsa-mir-103a-1, hsa-let-7f-1, hsa-mir-1302-2, hsa-mir-181a-1, hsa-mir-29b-1, hsa-mir-30c-1, hsa-mir-519a-2, hsa-mir-548a-2,
hsa-mir-128-1, hsa-mir-1302-1, hsa-mir-1233-2, hsa-mir-30c-2, hsa-mir-101-1, hsa-mir-320c-1, hsa-mir-133a-2, hsa-mir-153-1, hsa-mir-135a-2, hsa-mir-320c-2, hsa-mir-125b-2, hsa-mir-1302-3, hsa-mir-514a-1, hsa-mir-1285-1, hsa-mir-1233-1, hsa-mir-125b-1, hsa-mir-181b-1, hsa-mir-138-2, hsa-mir-550a-1, hsa-mir-509-3, hsa-mir-378d-2, hsa-mir-509-1, hsa-mir-1-2, hsa-mir-548a-1, hsa-mir-516b-2,
hsa-mir-526a-2, hsa-mir-663a, hsa-mir-16-2, hsa-mir-105-1, hsa-mir-181a-2, hsa-mir-450a-2, hsa-mir-512-1, hsa-mir-329-1, hsa-mir-518a-2, hsa-mir-199a-1, hsa-mir-1972-1, hsa-let-7a-3, hsa-mir-941-4, hsa-mir-9-1, hsa-mir-194-2, hsa-mir-218-1, hsa-mir-320d-2, hsa-mir-513a-2, hsa-mir-320b-2, hsa-mir-24-1, hsa-mir-486-1, hsa-mir-521-1, hsa-let-7f-2, hsa-mir-941-3, hsa-mir-518a-1,
hsa-mir-26a-2, hsa-mir-516b-1, hsa-mir-512-2, hsa-mir-103a-2, hsa-mir-376a-1, hsa-mir-19b-1, hsa-mir-19b-2, hsa-mir-550b-1, hsa-mir-105-2, hsa-mir-1-1, hsa-mir-196a-2, hsa-mir-376a-2, hsa-mir-664a, hsa-mir-1302-4, hsa-mir-509-2, hsa-mir-203a, hsa-mir-3179-3, hsa-mir-371a, hsa-mir-526a-1, hsa-mir-16-1, hsa-mir-133a-1, hsa-mir-515-1, hsa-mir-1285-2, hsa-mir-548a-3, hsa-mir-129-2,
hsa-mir-3179-2, hsa-mir-24-2, hsa-mir-519a-1, hsa-mir-450a-1, hsa-mir-9-3, hsa-mir-9-2, hsa-let-7a-2, hsa-mir-26a-1, hsa-mir-128-2, hsa-mir-92a-1, hsa-mir-138-1, hsa-mir-92a-2, hsa-mir-29b-2, hsa-mir-514a-2, hsa-mir-124-2, hsa-mir-196a-1, hsa-mir-181b-2, hsa-mir-103b-2, hsa-mir-101-2, hsa-mir-1184-1, hsa-mir-451a, hsa-mir-515-2, hsa-mir-3130-1, hsa-mir-1302-7, hsa-mir-1302-6,
hsa-mir-378d-1, hsa-mir-514a-3, hsa-mir-513a-1, hsa-mir-516a-1, hsa-mir-103b-1, hsa-mir-516a-2, hsa-mir-3179-1, hsa-mir-1302-5, hsa-mir-941-1, hsa-mir-124-3, hsa-mir-199a-2, hsa-mir-151a, hsa-mir-521-2

microRNA set: Rhinitis Allergic Perennial
